# glutamate 5-kinase activity

Organism: Mus musculus
Source: Gene Ontology annotations
Aspect: molecular function
Evidence codes: IDA direct assay; IEA electronic annotation; ISO sequence orthology; ISS sequence or structural similarity

Catalysis of the reaction: L-glutamate + ATP = L-glutamyl 5-phosphate + ADP + H+.

Genes annotated directly (1):
- Aldh18a1 (aldehyde dehydrogenase 18 family, member A1): enables, IDA PMID:10037775; IEA; ISS; ISO

Identifier: GO:0004349
Parent terms: is a phosphotransferase activity, carboxyl group as acceptor; is a amino acid kinase activity
